Organism: Homo sapiens
Source: ENCORI (starBase), predicted sites supported by Argonaute CLIP-seq

Targets (1178):
AAK1, AASDHPPT, ABCA1, ABCA10, ABCA5, ABCD3, ABHD10, ABHD17B, ABI1, ABL2, AC006978.2, AC011511.4, AC015813.2, AC021087.5, AC022414.1, AC104472.3, AC244197.3, ACAT2, ACSL1, ACSL4, ACVR1B, ADAMTS1, ADAMTS5, ADAMTS9, ADAR,
ADARB1, ADGRF5, ADGRL4, ADNP, ADRB2, ADSS2, AEBP2, AFF3, AFF4, AGFG1, AGT, AJUBA, AK4, AKAP1, AKAP11, AL121758.1, AL139300.1, AL358113.1, ALAD, ALDH1A1, ALDH1A3, ALG11, AMD1, AMFR, AMMECR1,
AMOT, ANGEL2, ANKRD46, ANKRD52, ANO6, ANXA7, AP000295.1, AP001931.2, AP1AR, AP1S2, AP5B1, APC, APH1B, APLP2, APOOL, APPBP2, AQP4, ARF5, ARF6, ARFGEF1, ARHGAP12, ARHGAP18, ARHGAP29, ARHGAP5, ARID1A,
ARID4A, ARID4B, ARIH1, ARL1, ARL6IP1, ARL6IP5, ARL6IP6, ARMCX3, ARPC3, ARPP19, ARSK, ASB1, ASB3, ATAD1, ATAD2, ATAD2B, ATL3, ATM, ATMIN, ATP11A, ATP1A2, ATP1B1, ATP6V0A1, ATP6V1E1, ATP8A1,
ATP8B1, ATRX, AZIN1, B3GNT2, B4GALT6, BAALC, BACH1, BAG4, BAIAP2L1, BASP1, BAX, BBS10, BCL2L1, BCL2L2, BCL3, BCL9L, BCLAF1, BCLAF3, BCOR, BEND6, BHLHE41, BIRC6, BLOC1S6, BMP7, BMPR2,
BNC2, BNIP2, BPNT2, BRD7, BRMS1L, BROX, BRWD3, BTBD1, BTBD10, BTBD3, BTF3L4, BTLA, BTRC, BUB3, BX470111.1, BZW1, C18orf32, C1GALT1, C1orf198, C1orf52, C21orf91, C3orf38, C5orf24, CACNA1E, CADM2,
CAMK2A, CAND1, CANX, CAP2, CAPN2, CAPRIN1, CAPZA1, CAPZA2, CAV2, CAVIN2, CBFA2T3, CBFB, CBR4, CCDC117, CCDC127, CCDC14, CCDC6, CCDC85A, CCDC88A, CCN1, CCN2, CCND2, CCND3, CCNE2, CCNG1,
CCSAP, CCSER2, CD109, CD164, CD2AP, CD47, CD55, CD59, CDC40, CDC73, CDH20, CDK19, CDK6, CDKL2, CELF4, CENPF, CEP97, CFL2, CHD1, CHD9, CHML, CHP1, CILK1, CISD2, CLASP2,
CLDN12, CLDND1, CLIP1, CLIP4, CLOCK, CMC4, CMTM4, CNN3, CNOT11, CNOT2, CNRIP1, CNTN1, CNTN2, COA5, COG3, COL4A1, COL4A6, COL5A2, COLEC12, COPA, COPS5, COQ10B, CPD, CPEB2, CPEB3,
CPNE3, CPNE8, CPSF2, CPSF6, CPSF7, CREBRF, CREBZF, CRLF3, CRNKL1, CRYZ, CSNK1A1, CSNK1E, CTCF, CTDSP2, CTDSPL2, CTNND1, CUL2, CXCL10, CYBRD1, CYP51A1, CYTH3, DAB2IP, DCAF7, DCK, DCP1A,
DCP2, DCTN2, DCTN4, DCUN1D3, DCUN1D4, DDX21, DDX3X, DENND5B, DGCR8, DHCR24, DIAPH2, DICER1, DIMT1, DIRAS1, DIRAS2, DKK3, DLC1, DLG2, DLGAP1, DMXL1, DNAJA1, DNAJC8, DNM1L, DNM3, DNMT1,
DPY19L3, DTX3L, DYNC1H1, DYNLT3, DYRK2, E2F3, E2F4, E2F7, ECHDC1, EDEM1, EDIL3, EEA1, EEF1A1, EEIG2, EFR3A, EGLN3, EGR3, EHBP1, EIF4EBP2, EIF4G2, EIF5A2, EIF5B, ELMOD2, ELOVL7, EML4,
ENAH, ENPP2, ENSA, EP300, EPAS1, EPDR1, EPRS1, EPS15, EPS8, ERBB4, ERBIN, EREG, ERLEC1, ERO1A, ERRFI1, ESYT2, ETNK1, ETNPPL, ETV1, EVI5, EXOC8, F2RL1, F3, FAF2, FAM114A2,
FAM120A, FAM174A, FAM217B, FAM3C, FAR1, FBN2, FBXL17, FBXL3, FBXO11, FBXO28, FBXO33, FBXW2, FDFT1, FGF1, FGFBP1, FIGN, FLRT2, FNBP1L, FNDC3A, FNDC3B, FOXO1, FRMD4B, FRS2, FRY, FSD1L,
FST, FSTL5, FTL, FUT9, FXR1, FZD3, FZD5, G3BP2, GABRA1, GALNT3, GALNT7, GAN, GAPVD1, GAS7, GBE1, GCC2, GCLC, GFPT1, GLCCI1, GLO1, GLRB, GLS, GLUD1, GMFB, GNAI1,
GNAI2, GNB1, GNB4, GNG12, GNG2, GNPNAT1, GOLGA3, GOLGA7, GOLIM4, GOLM2, GOLPH3, GOLT1B, GPATCH2L, GPR180, GPRC5B, GPSM2, GRAMD2B, GRM5, GSE1, GSKIP, GSTA4, GTF2A1, GTF3C4, GUCD1, GUCY1B1,
H2AZ2, H6PD, HACD2, HBP1, HELLS, HERC4, HIF1AN, HIPK1, HIPK2, HIVEP2, HMCN1, HMGA2, HMGB2, HMGCR, HMGCS1, HNRNPA2B1, HNRNPA3, HNRNPH2, HNRNPLL, HNRNPU, HOOK3, HOXA13, HP1BP3, HS6ST2, HS6ST3,
HSPA12A, HSPA13, HSPA4L, HSPA5, HSPD1, HTATIP2, HTD2, IBTK, ID4, IDS, IGF1, IGF1R, IGF2BP3, IGF2R, IGFBP3, IKBIP, IL10RB, IMPA2, INIP, INO80D, INSIG1, IPO4, IQCJ-SCHIP1, IRAK1, IREB2,
IRF2BPL, ITGB8, ITM2B, ITPR1, ITSN1, JADE1, JCAD, JKAMP, JMY, JUN, KAT2B, KAT6A, KATNAL1, KCNAB1, KCNJ8, KCNMA1, KCTD21, KDM5A, KDM5C, KDM7A, KDR, KEAP1, KIAA1958, KIDINS220, KIF1A,
KIF3A, KIF5B, KLC1, KLF3, KLF4, KLHL15, KLHL28, KLHL5, KLHL9, KMT2C, KPNA6, KRAS, KRIT1, LAMP1, LARP4, LARP4B, LARP6, LBR, LCLAT1, LCOR, LDB1, LDB2, LDHA, LDLRAD4, LEMD3,
LEPROT, LEPROTL1, LGR4, LIMA1, LIN28B, LIN7C, LIPA, LIPG, LMLN, LMNB2, LMO3, LONP2, LPCAT2, LPGAT1, LRP2, LRRC58, LSM14A, LSM8, LTV1, LUC7L2, LUC7L3, LYVE1, MACC1, MAGEF1, MAK16,
MAN1A2, MAP1B, MAP2, MAP2K4, MAP3K20, MAP3K21, MAP4K4, MAP9, MAPK1, MAPK10, MAPK14, MAPK8IP3, MAPK9, MAPRE1, MARCHF8, MARS1, MASP1, MAT2A, MATR3, MBLAC2, MBNL1, MBNL2, MCFD2, MCL1, ME2,
MECOM, MED21, MEF2C, MEF2D, MEIS2, METAP1, METAP2, METTL15, MFAP1, MFAP4, MGAT4A, MGAT4B, MIA3, MIB1, MICU3, MIEN1, MIGA1, MINDY2, MISO1, MKRN3, MLLT10, MMADHC, MME, MMP16, MMRN1,
MNT, MOB1A, MOB1B, MOB3B, MOB4, MOCS3, MORF4L1, MPND, MPP7, MPZL2, MRFAP1, MRFAP1L1, MRPL19, MRPL33, MRPL35, MRPL42, MRTFB, MS4A7, MSANTD3-TMEFF1, MSH2, MSI2, MTCH2, MTDH, MTFR1, MTMR12,
MTMR9, MTPN, MUC15, MX1, MYCBP2, MYCN, MYCT1, MYH9, MYO5A, MYO6, MYOZ2, MYRF, MZT1, NAA15, NAB1, NABP1, NAMPT, NAP1L1, NAPG, NCBP3, NCR3LG1, NDC1, NDFIP2, NDUFS1, NEBL,
NECAB1, NEGR1, NEK7, NF1, NFAT5, NFATC4, NFYA, NHLRC2, NIBAN1, NIF3L1, NIPA1, NKIRAS1, NPAS2, NPEPPS, NPTN, NR2C2, NR3C1, NR4A3, NRBP1, NT5C2, NT5DC1, NTRK2, NUAK1, NUDT12, OGT,
OLFML2A, ONECUT2, OPN3, ORC2, ORMDL3, OSBPL8, OTUD4, OTULIN, P4HA1, PABIR2, PAK2, PALM2AKAP2, PALS1, PAM, PANK1, PAPOLA, PAPOLG, PAPPA, PARD6B, PARP1, PAWR, PBX3, PCGF5, PCMT1, PCMTD2,
PCNP, PCYOX1, PDCD6, PDE12, PDE1C, PDE4D, PDE8B, PDGFRA, PDHA1, PDIK1L, PDK1, PDK4, PDLIM5, PDPK1, PEDS1, PEG10, PEG3, PER3, PFDN2, PFKFB2, PGM2L1, PGRMC2, PHACTR2, PHAX, PHC3,
PHTF2, PI15, PIGM, PIGY, PIK3C2A, PIP4K2C, PIP5K1A, PITPNB, PJA2, PKD2, PKIA, PKN2, PLAG1, PLEKHA2, PLEKHB2, PLPP1, PLS3, PLSCR4, PMP2, PMP22, PNISR, PNPLA8, PNRC2, POFUT1, POLK,
POLR1B, POLR2K, POU3F3, PPFIA2, PPHLN1, PPIL1, PPM1A, PPP1CB, PPP1CC, PPP1R15B, PPP1R16B, PPP1R2, PPP1R9A, PPP2R5C, PPP4R2, PPP4R3A, PREX2, PRKAA1, PRKAA2, PRKAR1A, PRKAR2B, PRKCI, PROSER1, PRPF18, PRRG1,
PRXL2A, PRXL2C, PSD3, PSIP1, PSMB5, PTAR1, PTBP2, PTBP3, PTPN12, PTPN13, PTPN14, PTPRA, PTPRD, PTTG1IP, PUM2, PURA, PXYLP1, PYURF, QKI, QSOX2, RAB11A, RAB21, RAB22A, RAB27B, RAB28,
RAB31, RAB3B, RAB3IP, RAB5A, RAB6A, RAB6B, RAB8B, RABEP1, RAD21, RAP2A, RAP2C, RAPGEF1, RAPH1, RASAL2, RASSF8, RAVER1, RBM12B, RBM26, RBM8A, RC3H1, RCBTB1, RCHY1, RCN1, RCOR1, RCOR3,
RELN, REPS2, RFC4, RGMB, RGS5, RHOBTB3, RICTOR, RIMKLB, RIMOC1, RIN2, RLF, RND3, RNF111, RNF125, RNF139, RNF141, RNF144B, RNF220, RNF38, RNFT1, RNGTT, RNMT, RNPC3, ROCK2, RORA,
RP2, RPL14, RPL17-C18orf32, RPL37, RPL39, RPP14, RPS23, RPS6KA3, RPS6KA5, RPS6KB1, RREB1, RRM2B, RTF1, RUFY3, S100A11, SACM1L, SARAF, SASH1, SASS6, SATB1, SATB2, SCAF11, SCAMP1, SCD, SCHIP1,
SCN2A, SDAD1, SDC1, SDE2, SEC14L1, SEC24A, SECISBP2L, SEL1L, SELENOI, SEPTIN11, SEPTIN2, SERBP1, SERP1, SERPINB2, SERPINB9, SESN1, SESN3, SETD5, SETD7, SFXN5, SGCB, SGIP1, SH3BGRL2, SH3BP5, SH3D19,
SH3RF1, SHOC2, SHPRH, SHTN1, SIK1, SIRT1, SKA2, SKIL, SLC12A2, SLC16A1, SLC1A1, SLC1A2, SLC20A2, SLC25A24, SLC25A30, SLC25A37, SLC30A5, SLC35A5, SLC35G1, SLC39A9, SLC60A1, SLC6A15, SLC6A6, SLC7A2, SLF2,
SLFN5, SLITRK4, SLK, SMAD3, SMAD5, SMC2, SMC3, SMG1, SMG7, SMURF2, SNAI2, SNAP25, SNAPC1, SNTB2, SNX1, SNX10, SNX2, SNX3, SOAT1, SOCS6, SOD2, SORBS2, SORL1, SOS2, SOX5,
SOX7, SPIN1, SPIN4, SPOCK1, SPOPL, SPTBN1, SPTSSB, SPTY2D1, SRBD1, SREK1, SRF, SRI, SRPK2, SRSF1, SRSF11, SRSF12, SRSF2, SRSF3, SRSF6, SRXN1, SSB, SSH2, SSR1, SSX2IP, ST6GALNAC3,
STARD3NL, STAU1, STAU2, STEAP2, STK3, STMN3, STX12, STXBP5, SULT4A1, SUMF1, SV2B, SWAP70, SYNJ2BP, SYNM, SYS1, TAB2, TACC1, TAF1D, TAF9B, TAFA2, TAOK1, TARDBP, TAX1BP1, TBC1D12, TBC1D20,
TBC1D2B, TBL1XR1, TBPL1, TCEAL4, TCF4, TCP11L2, TEAD1, TEK, TENT4B, TENT5A, TGFBR1, TGFBR3, THAP5, THRAP3, THUMPD1, TIGAR, TIMM10B, TIMP3, TJP2, TLK1, TM2D2, TM2D3, TM9SF3, TMBIM4, TMCC1,
TMCO1, TMED7, TMEFF1, TMEM168, TMEM170B, TMEM181, TMEM237, TMEM245, TMEM33, TMEM50A, TMEM64, TMEM87B, TMF1, TMX1, TMX2, TNFAIP1, TNFAIP3, TNFRSF11B, TNFSF4, TNFSF9, TNKS2, TNPO1, TNRC6A, TNRC6B, TOMM34,
TOR1AIP1, TOR1B, TOX4, TP53INP2, TPD52, TRA2B, TRIB1, TRIM23, TRIM33, TRIM41, TRIM5, TRIO, TRMT1L, TRNT1, TRPM7, TRUB1, TSC22D2, TSKU, TSLIG3A, TSPAN6, TSPYL4, TTBK2, TTC8, TTLL7, TTN,
TUB, TUBA1B, TUBB2B, TULP4, TVP23B, TWSG1, UAP1, UBB, UBE2B, UBE2D2, UBE2D3, UBE2E1, UBE2E2, UBE2O, UBE2W, UBE3C, UBN2, UBQLN2, UBR5, UBXN7, UCHL5, ULK2, UPF1, USF3, USP12,
USP22, USP25, USP31, USP32, USP33, USP6NL, USP9X, USPL1, UTP14C, UTRN, VAMP1, VAMP4, VAMP8, VANGL1, VAPA, VASH2, VAV3, VCF1, VCPIP1, VDAC3, VDR, VEGFA, VGLL3, VKORC1L1, VMA21,
VPS13C, VPS13D, VPS37C, VPS8, WASL, WBP11, WBP4, WDFY1, WDR48, WDR72, WEE1, WNK1, WWC2, XIAP, XPO4, XRN1, YAP1, YBX3, YEATS4, YES1, YPEL5, YRDC, ZBTB2, ZBTB34, ZBTB37,
ZBTB38, ZBTB4, ZBTB44, ZBTB7B, ZC3H12C, ZC3H7A, ZC3HAV1, ZCCHC14, ZCRB1, ZDHHC20, ZDHHC21, ZDHHC9, ZFAND5, ZFHX3, ZFHX4, ZFP36, ZFP36L2, ZFYVE16, ZHX1, ZIC2, ZIC5, ZMYND11, ZNF106, ZNF107, ZNF146,
ZNF148, ZNF160, ZNF207, ZNF236, ZNF25, ZNF253, ZNF254, ZNF264, ZNF273, ZNF280D, ZNF281, ZNF33A, ZNF382, ZNF436, ZNF507, ZNF516, ZNF567, ZNF584, ZNF587, ZNF597, ZNF626, ZNF680, ZNF708, ZNF721, ZNF791,
ZNF92, ZNRF2, ZNRF3

microRNA: hsa-miR-556-3p
